metal ion binding
Canis lupus familiaris, Gene Ontology annotations

Binding to a metal ion.

Identifier: GO:0046872
Synonyms: metal binding
Parent terms: is a cation binding
Child terms with annotated genes: magnesium ion binding (214); calcium ion binding (593); alkali metal ion binding (12); lead ion binding (2); metal chelating activity (1); transition metal ion binding (935)
Aspect: molecular function
Further genes annotated only to more specific terms: 1579
Evidence codes: IBA biological aspect of ancestor; IEA electronic annotation

Genes annotated directly (3):
- RPE (ribulose-5-phosphate-3-epimerase): enables, IBA
- A0A8I3NB96: enables, IBA; IEA
- A0A8I3NEA6: enables, IBA; IEA

Genes annotated directly: enables, IEA (416):
A0A8I3MGP6, A0A8I3MLK6, A0A8I3MVS3, A0A8I3N1Q1, A0A8I3N5V7, A0A8I3NBN9, A0A8I3NJE4, A0A8I3NX79, A0A8I3P4I3, A0A8I3P8X6, A0A8I3PG39, A0A8I3PI57, A0A8I3PLB1, A0A8I3PQ84, A0A8I3PR58, A0A8I3PRB6, A0A8I3PT58, A0A8I3QRP8, A0A8I3RU31, A0A8I3S188, A0A8I3S780, ACACA, ACACB, ACLY, ACO2,
ACP7, ADHFE1, AFMID, AGMAT, ALAD, ALOX12, ALOX12B, ALOX15, ALOX15B, ALOX5, ALOXE3, ANKFY1, ANTXR2, AOX2, AOX4, APIP, ARG1, ARG2, ARIH1, ARMC1, ATOX1, ATP13A4, ATP13A5, ATP7A, ATP7B,
B4GALT2, B4GALT3, B4GALT4, B4GALT5, B4GALT6, B4GALT7, BIRC2, BIRC7, BRCA1, BSN, CAD, CARNS1, CBL, CBLB, CCS, CDK5RAP1, CDKAL1, CHN1, CHN2, CISD2, CISD3, CNOT4, COX5A, CPS1, CPSF3,
CPSF4, CYB561, CYB561A3, CYB5A, CYB5B, CYBRD1, DCP2, DCPH1, DDHD1, DDHD2, DHX57, DNA2, DNTT, DPEP1, DPEP2, DPH3, DRG1, DRG2, DTX1, DTX4, DUS3L, EEA1, ELP3, ENDOD1, ENDOG,
ENDOU, ENPP1, ENPP2, ENPP3, EXO1, EXOG, FGD1, FGD2, FGD3, FGD4, FGD5, FGD6, FUNDC2, FYCO1, GART, GLO1, GNA11, GNA12, GNA13, GNA14, GNA15, GNAI1, GNAI3, GNAL, GNAO1,
GNAQ, GNAS, GNAT2, GNAT3, GNAZ, GNS, GPHN, GTF2H3, GTPBP10, GTPBP3, GTPBP4, GTPBP6, GTPBP8, HAAO, HECTD1, HELZ, HERC2, HGS, HIF1AN, HMGCL, HR, HSPBAP1, IDE, IDI1, IDO1,
IDO2, ILKAP, IMPDH1, IMPDH2, JMJD1C, JMJD4, JMJD6, JMJD7, KDM2A, KDM2B, KDM3A, KDM3B, KDM4A, KDM4B, KDM4C, KDM5A, KDM5B, KDM5C, KDM6A, KDM6B, KDM7A, KDM8, LAP3, LFNG, LIAS,
LMAN2L, LNX1, LNX2, LOC119868751, LOC119869240, LOC119871841, LOC119876466, LOC119879134, LOC476397, LOC479708, LOC485121, LOC485143, LOC488909, LOC608075, LOC610150, LONRF3, MBLAC1, MBNL1, MBNL2, MBNL3, MCCC1, METAP1, METAP1D, METAP2, MGRN1,
MIB1, MIB2, MIPEP, MKRN1, MKRN2, MKRN3, MMUT, MOCS1, MT1E, MT2A, MTG2, MTMR3, MTMR4, MTR, MUS81, MUTYH, NLN, NOB1, NPEPL1, NRDC, NRP1, NRP2, NSF, NSMCE1, NT5E,
NUDT1, NUDT12, NUDT13, NUDT15, NUDT16, NUDT17, NUDT18, NUDT19, NUDT2, NUDT21, NUDT22, NUDT3, NUDT4, NUDT5, NUDT6, NUDT7, NUDT8, NUDT9, NUP42, OLA1, OPTN, PAN3, PARN, PARP12, PC,
PCCA, PDE10A, PDE11A, PDE1A, PDE1B, PDE1C, PDE2A, PDE3A, PDE3B, PDE4A, PDE4B, PDE4C, PDE4D, PDE5A, PDE6B, PDE6C, PDE7A, PDE7B, PDE8A, PDE8B, PDE9A, PDP1, PDP2, PHF2, PHF8,
PHLPP1, PIKFYVE, PIR, PITPNM2, PITPNM3, PITRM1, PLEKHF1, PLEKHF2, PMPCA, PMPCB, POLB, POLL, POLM, PP2D1, PPM1A, PPM1B, PPM1D, PPM1E, PPM1F, PPM1G, PPM1H, PPM1J, PPM1K, PPM1L, PPM1M,
PPM1N, PPP1R10, PPTC7, PRDM1, PRDM12, PRIM2, PRNP, RAD50, RAG1, RBM22, RBM26, RBM27, RBSN, RC3H1, RC3H2, RFNG, RIMKLA, RIMKLB, RIOK3, RIOX1, RIOX2, RNF10, RNF112, RNF113A, RNF121,
RNF157, RNF168, RNF175, RNF180, RNF20, RNF213, RNF220, RNF40, RNF5, RPAP2, RSAD1, RSAD2, RTEL1, RUFY1, RUFY2, RUFY3, SEC23IP, SGSM2, SMAP1, SOD1, SOD2, SOD3, SUCLA2, TAB1, TCAIM,
TDO2, TGFBR2, THOP1, TIPARP, TOE1, TOPORS, TPP1, TRABD2A, TRABD2B, TRAF2, TRAF4, TRAF5, TRIM21, TRIM3, TRIM71, TRMT1, TRMT13, TRMT44, TYW5, U2AF1, U2AF1L4, UNK, UNKL, UPF1, UQCRC1,
UQCRC2, UTY, WDFY1, WDFY2, WDFY3, XDH, XIAP, ZC3H10, ZC3H11A, ZC3H12B, ZC3H12C, ZC3H12D, ZC3H13, ZC3H14, ZC3H15, ZC3H3, ZC3H4, ZC3H6, ZC3H7A, ZC3H7B, ZC3H8, ZC3HAV1, ZC3HAV1L, ZFP36, ZFP36L1,
ZFP36L2, ZFPL1, ZFX, ZFYVE1, ZFYVE16, ZFYVE19, ZFYVE21, ZFYVE26, ZFYVE27, ZFYVE28, ZFYVE9, ZGPAT, ZMPSTE24, ZMYND10, ZNF711, ZRSR2

Genes annotated directly: enables, IEA; IBA (5):
A0A8I3NGB2, MT4, MT-III, A0A8I3NL40, LOC119877135
